Schwartz-Jampel syndrome 1
Rattus norvegicus, Rat Genome Database disease ontology annotations

A syndrome characterized by neuromyotonia and chondrodysplasia that has material basis in hypomorphic mutations in the HSPG2 gene on chromosome 1p36.

Identifier: DOID:0090005
Synonyms: Aberfeld syndrome; Burton skeletal dysplasia; Burton syndrome; Catel-Hempel syndrome; Catel-Hempel type dysostosis enchondralis metaepiphysaria; Kniest-like dysplasia with pursed lips and ectopia lentis
Parent terms: is a autosomal recessive disease; is a syndrome; is a osteochondrodysplasia; is a Ectopia Lentis; is a Microstomia
Evidence codes: ISO sequence orthology; ISS sequence or structural similarity

Genes annotated directly (1):
- Hspg2 (heparan sulfate proteoglycan 2): ISO from OMIM; ISO from ClinVar PMID:11279527; ISS from MouseDO
